Set: heteromer
Species: Homo sapiens
Database: Harmonizome dataset GeneRIF Biological Term Annotations
Set type: biological term
Association: gene-biological term associations from literature-supported statements describing functions of genes
Measurement: association by literature curation

Genes (16):
- DRD2 (dopamine receptor D2)
- GLP1R (glucagon like peptide 1 receptor)
- DRD5 (dopamine receptor D5)
- MMP9 (matrix metallopeptidase 9)
- TRPM7 (transient receptor potential cation channel subfamily M member 7)
- KCNQ2 (potassium voltage-gated channel subfamily Q member 2)
- ADORA2A (adenosine A2a receptor)
- GIPR (gastric inhibitory polypeptide receptor)
- CRYBA1 (crystallin beta A1)
- C5 (complement C5)
- KCNQ3 (potassium voltage-gated channel subfamily Q member 3)
- C5AR2 (complement C5a receptor 2)
- HTR2A (5-hydroxytryptamine receptor 2A)
- PTGDR2 (prostaglandin D2 receptor 2)
- PTGDR (prostaglandin D2 receptor)
- TRPM6 (transient receptor potential cation channel subfamily M member 6)
